Organism: Homo sapiens
Source: MSigDB 2026.2.Hs, GO biological process

Members (47):
MIR320D2, CCNE1, GJA1, FERMT2, HNRNPU, FERMT1, TERT, KDM1A, MIR320C1, KDF1, ZFP36L1, CITED1, PTPRC, MIR320B1, MIR181A2, NR2E1, HMGB2, TSC22D1, EIF2AK2, SIRT6, MIR320D1, N4BP2L2, NANOG, SOX11, FBLN1,
ACE, MIR221, TGFB1, MIR320C2, MIR93, MIR320B2, VEGFC, MIR16-1, TGFBR1, YAP1, MIR320E, PRNP, HMGA2, KAT7, AGO3, LTBP3, MIR320A, PIM1, THPO, MIR222, EPCAM, MIR29B1

Gene set: GOBP_REGULATION_OF_STEM_CELL_PROLIFERATION
regulation of stem cell proliferation
Exact source: GO:0072091
